GO term: cytoplasmic side of endosome membrane
Species: Gallus gallus
Database: Gene Ontology annotations
Description: The leaflet of the endosome membrane that faces the cytoplasm, including any protein embedded in, attached to, or peripherally associated with it.
Identifier: GO:0010009
Synonyms: external leaflet of endosome membrane; external side of endosome membrane
Parent terms: is a cytoplasmic side of membrane; part of endosome membrane
Child terms with annotated genes: cytoplasmic side of early endosome membrane (3); cytoplasmic side of late endosome membrane (3)
Aspect: cellular component
Evidence codes: IEA electronic annotation

Genes annotated directly (1):
- MICALL1 (MICAL like 1): located in, IEA

Further genes annotated to more specific terms (5):
- RAB21 (RAB21, member RAS oncogene family)
- CDIP1 (cell death-inducing p53 target 1)
- LOC107054634 (lipopolysaccharide-induced tumor necrosis factor-alpha factor homolog)
- SNX5 (sorting nexin 5)
- LITAF (lipopolysaccharide induced TNF factor)
